Colitis, Microscopic
Homo sapiens, Harmonizome dataset HuGE Navigator Gene-Phenotype Associations

Set type: phenotype
Association: gene-phenotype associations by automated GWAS curation
Measurement: genetic association by text-mining

Genes (8):
CD14, HLA-T, IL10, IL6, IL1B, TNF, IL1RN, HLA-DRB1
